GO term: signal transduction in response to DNA damage
Species: Saccharomyces cerevisiae S288C
Database: Gene Ontology annotations
Description: A cascade of processes induced by the detection of DNA damage within a cell.
Identifier: GO:0042770
Synonyms: DNA damage response, signal transduction; response to DNA damage stimulus by intracellular signaling cascade
Parent terms: is a DNA damage response; is a intracellular signal transduction
Child terms with annotated genes: DNA damage checkpoint signaling (44)
Aspect: biological process
Evidence codes: IEA electronic annotation; IMP mutant phenotype

Genes annotated directly (2):
- MEC1 (protein kinase MEC1): involved in, IMP PMID:17693258; IEA
- TEL1 (DNA-binding protein kinase TEL1): involved in, IMP PMID:17693258

Further genes annotated to more specific terms (42):
BMH1 BMH2 BRE1 CDC34 CDC53 CDC7 CHK1 CHL1 DBF4 DDC1 DIA2 DOT1 DPB11 DUN1 ELG1 ESC2 FAR11 GCN2 GLC7 HRT1 HUG1 LCD1 MEC3 MMS4 MRC1
MRE11 MUS81 PIN4 POL2 RAD17 RAD24 RAD53 RAD6 RAD9 RFC2 RFC3 RFC4 RFC5 SGS1 SKP1 TSA1 YPR015C
